Organism: Homo sapiens
Source: Harmonizome dataset Pathway Commons Protein-Protein Interactions
Set type: interacting protein
Association: protein-protein associations from low-throughput or high-throughput protein-protein interaction data
Measurement: association by data aggregation

Genes (2):
- CDC50B (cell division cycle 50 P4-ATPase accessory subunit B)
- CDC50A (cell division cycle 50 P4-ATPase accessory subunit A)

Gene set: ATP8B1
ATPase, aminophospholipid transporter, class I, type 8B, member 1. This gene encodes a member of the P-type cation transport ATPase family, which belongs to the subfamily of aminophospholipid-transporting ATPases. The aminophospholipid translocases transport phosphatidylserine and phosphatidylethanolamine from one side of a bilayer to another. Mutations in this gene may result in progressive familial intrahepatic cholestasis type 1 and in benign recurrent intrahepatic cholestasis. [provided by RefSeq, Jul 2008] (NCBI Entrez Gene Database, 5205)
Link: http://www.ncbi.nlm.nih.gov/gene/5205
